negative regulation of sorocarp spore cell differentiation
Dictyostelium discoideum, Gene Ontology annotations

Any process that stops, prevents or reduces the frequency, rate or extent of sorocarp spore cell differentiation.

Identifier: GO:1901262
Synonyms: down regulation of sorocarp spore cell differentiation; down-regulation of sorocarp spore cell differentiation; downregulation of sorocarp spore cell differentiation
Parent terms: is a negative regulation of cell differentiation; is a regulation of sorocarp spore cell differentiation
Regulates: negatively regulates sorocarp spore cell differentiation
Aspect: biological process
Evidence codes: IMP mutant phenotype

Genes annotated directly (2):
- hbx4 (homeodomain containing protein): acts upstream of or within, IMP PMID:21536038
- rasG (Ras GTPase): acts upstream of or within, IMP PMID:11222145
